Organism: Homo sapiens
Source: miEAA, GO Annotations indirect mature

microRNAs (10):
- hsa-miR-27a-3p
- hsa-miR-26b-5p
- hsa-miR-15b-5p
- hsa-miR-15a-5p
- hsa-miR-16-5p
- hsa-miR-409-3p
- hsa-miR-24-3p
- hsa-miR-29b-3p
- hsa-miR-125a-5p
- hsa-miR-181a-5p

microRNA set: positive regulation of iron ion import across plasma membrane (GO:1904440)
